negative regulation of actin filament depolymerization
Canis lupus familiaris, Gene Ontology annotations

Any process that stops, prevents, or reduces the frequency, rate or extent of actin depolymerization.

Identifier: GO:0030835
Synonyms: actin filament stabilization; down regulation of actin filament depolymerization; down-regulation of actin filament depolymerization; downregulation of actin filament depolymerization; negative regulation of actin depolymerization
Parent terms: is a regulation of actin filament depolymerization; is a negative regulation of cytoskeleton organization; is a negative regulation of protein depolymerization; is a negative regulation of supramolecular fiber organization
Regulates: negatively regulates actin filament depolymerization
Child terms with annotated genes: actin filament capping (26)
Aspect: biological process
Evidence codes: IBA biological aspect of ancestor; IEA electronic annotation

Genes annotated directly (2):
- LIMA1 (LIM domain and actin binding 1): involved in, IEA
- PLEKHH2 (pleckstrin homology, MyTH4 and FERM domain containing H2): involved in, IBA; IEA

Further genes annotated to more specific terms (26):
- ADD1 (adducin 1)
- ADD2 (adducin 2)
- ADD3 (adducin 3)
- AVIL (advillin)
- CAPG (capping actin protein, gelsolin like)
- CAPZA2 (capping actin protein of muscle Z-line subunit alpha 2)
- CAPZA3 (capping actin protein of muscle Z-line subunit alpha 3)
- CAPZB (capping actin protein of muscle Z-line subunit beta)
- FLII (FLII actin remodeling protein)
- GSN (gelsolin)
- LMOD1 (leiomodin 1)
- LMOD2 (leiomodin 2)
- LMOD3 (leiomodin 3)
- LOC612266 (F-actin-capping protein subunit alpha-1-like)
- SCIN (scinderin)
- SPTB (spectrin beta, erythrocytic)
- SPTBN1 (spectrin beta, non-erythrocytic 1)
- SPTBN2 (spectrin beta, non-erythrocytic 2)
- SVIL (supervillin)
- TMOD1 (tropomodulin 1)
- TMOD3 (tropomodulin 3)
- TMOD4 (tropomodulin 4)
- TWF1 (twinfilin actin binding protein 1)
- TWF2 (twinfilin actin binding protein 2)
- VIL1 (villin 1)
- VILL (villin like)
